Organism: Gallus gallus
Source: Gene Ontology annotations
Aspect: biological process
Evidence codes: IEA electronic annotation; ISS sequence or structural similarity

Genes annotated directly (1):
- SURF4 (surfeit 4): involved in, IEA; ISS

Further genes annotated to more specific terms (70):
ABCA5, TNFRSF11A, DENND5B, ABCG4, GAL, ITGAV, EGF, PLTP, SCP2, PITPNM2, AVPR1B, ANGPTL3, BMP4, ABCG1, ABCB1, TMEM97, LIPG, SHH, FASLG, BMP7, ABCA12, MIF, CRY2, APOA1BP, GDF9,
PRELID1, GHRL, ARV1, ANGPTL4, NUS1, ABCA2, EEPD1, OSBPL6, CAV1, PTCH1, ITGB3, A0A8V0YJ50, GNRH1, CRHR1, ABCA3, THBS1, C1QTNF1, LAMTOR1, PCSK9, PLA2G7, CYP19A1, LPL, LPCAT3, ABCA1, SIRT1,
CDC50A, TRIAP1, ABCA13, TNFSF11, PLA2G10, SPP1, LOC101750560, FIS1, LDLRAP1, APOA1, NR1H3, PLA2R1, LEP, ACSL5, ADIPOQ, NKX3-1, EPRS, KCNK9, APOA4, SYK

GO term: regulation of lipid transport
Any process that modulates the frequency, rate or extent of the directed movement of lipids into, out of or within a cell, or between cells, by means of some agent such as a transporter or pore.
Identifier: GO:0032368
Parent terms: is a regulation of transport; is a regulation of lipid localization
Regulates: regulates lipid transport
Child terms with annotated genes: negative regulation of lipid transport (13); positive regulation of lipid transport (44); regulation of sterol transport (30); regulation of intracellular lipid transport (7); regulation of acylglycerol transport (5); regulation of fatty acid transport (13); regulation of steroid hormone secretion (13); regulation of testosterone secretion (1); regulation of phospholipid transport (8)
